microRNA set: NHP2L1
Species: Homo sapiens
Database: miEAA, NPInter precursor

microRNAs (2):
- hsa-mir-196a-2
- hsa-mir-210
